Organism: Homo sapiens
Source: ChEA3 tissue library, hematopoietic
Content: genes co-expressed with the factor in samples of this tissue

Co-expressed genes (300):
RP11-643N23.1, PRMT5P1, TRAPPC2P5, RP11-680G24.1, RP11-73B8.3, RP11-641A6.8, TMF1P1, UBL5P2, RP5-1065J22.4, RP11-805L22.1, AC009237.5, RP11-420H19.2, OR8B12, RP11-583F24.5, MRPS31P1, OR5AK1P, IGLV3-15, PRM1, NDUFB8P2, MTCL1P1, OR5B1P, OR13J1, RP11-72M10.8, CLEC7A, CTD-2518G19.1,
RP11-310K10.1, PPIAP17, RPL29P29, RP11-463J7.3, OR13C6P, AC092580.2, IGHVII-26-2, RP11-347C12.8, AP001342.1, RP11-380N8.6, OR5B15P, DNAJA1P1, RP11-528A4.3, SULT2B1, CTD-3187F8.12, TNIP2, NEK4P3, RP4-640E24.1, ZNF586, RP11-355I22.8, RP3-412A9.12, CD302, MYOZ3, ILF2P1, RP5-1053E7.3,
RP5-837O21.2, CXADRP1, OR10P1, ARL2BPP5, SHCBP1L, RFC3P1, RP11-701B6.1, TRIM64FP, ADCY10, DIP2C-AS1, TRGC2, RP11-119F7.6, TRAPPC2P4, RP11-321E2.11, OR5J7P, KRTAP4-5, OR5D2P, RP11-589C21.2, CYCSP41, RPS29P13, TMEM270, OR10AE3P, AC005539.2, FABP12, CDC42EP3,
MRPS35P3, AKAP8P1, RIPPLY3, ZFR2, CH17-125A10.1, RP3-497J21.1, RP11-686D22.2, SGSM1, RP11-163O19.10, HOXD12, RP11-973N13.2, TTC21B, OR5J2, RP11-170N16.2, IGLV3-24, PCDHGA6, RMDN1, RP1-27O5.3, TUBD1, OR2T3, CPO, KIFC3, CCNB3P1, RP11-536C10.3, DEFA10P,
TBC1D2B, RP11-419L20.2, HEATR5A, PLAC9, IFT172, RP11-758I14.2, MTND4P20, GCHFR, AMER2, CSPG4P12, RP11-310N16.1, GSG1L2, OR8B6P, TCEA1P1, RP11-507M3.1, DNAAF1, CDK11B, ERBB2, TFAMP2, RP11-325K19.6, EPN1, RBMY3AP, MNT, RPL32P26, ZSWIM1,
AK7, CHST12, BTG4, SLC35E3, RP5-1063M23.3, SUMO3, FGF13, IL17REL, RP11-325O24.2, RPL32P3, TMEM40, PPARA, DMKN, ETFBKMT, SYTL2, RP11-294C11.7, ARHGAP28, ZNF519, OR4K5, DCP1A, MGAT4EP, VGLL2, RP3-340B19.5, C8orf34, CTD-2028E8.1,
C2orf81, SCN11A, BRIX1P1, GLRXP1, ZFAT, RP11-551L14.4, RP11-349G13.1, LTO1, SEPTIN12, PLEKHH1, CATSPERG, IMPG1, CHAF1B, AC010412.1, AC022405.1, CYP3A5, TATDN3, RCVRN, RDH16, AC128677.3, DCTN3, FADS2B, FAR1, INSL6, SNF8,
RSAD1, EFCAB3, RBM22P2, DPRXP5, CTB-113I20.1, MYH2, FAM228B, RP11-342M1.7, HYAL4, SEPTIN14, GAPDHP26, SLC26A11, PKNOX1, TRIM37, BTF3P15, CLN3, AC005086.3, IL1RAP, TNFRSF9, IQCE, AC016577.1, YES1, PEX26, STARD10, RP11-120I21.3,
ATP5MC1P8, CNDP1, AACSP1, RP11-10O17.1, SIGLEC8, RP11-179H18.8, LRRC57, RP11-395G17.1, HOATZ, STAP2, OTOG, CCDC90B, PSPN, HYAL6P, RP5-967N21.2, HERC2, C4orf36, CENPV, PMS1, UNGP1, BFAR, DLK2, CTD-2060F24.1, ANKS1B, RP1,
SMARCAL1, DPPA3P3, CHFR, GREB1, IGHVII-30-43, AC156455.2, ASB15, FAM162B, CH507-145C22.2, DNAJA3, RPS10-NUDT3, AC073869.2, TRHDE, LINC02881, MIPOL1, MYCBPAP, SCNN1G, RAX, SLC9A4, AMDHD1, NR1I3, TMEM192, COL27A1, NOTCH2, GEMIN6,
MARCHF1, AC018892.3, SCRG1, RPL30P12, FRK, AC131263.1, ZNF554, SBSPON, RRAGC, PAX7, ZNF486, QPCTL, VGLL3, ZNF70, DAND5, MRPS5, KRT3, RP11-293F5.8, HSP90AB7P, ZBTB8B, TRABD2A, POMT2, RAB43, CYP4F8, KCNH6,
CLRN1, KCNJ6, KRTAP4-1, MBTPS2, KCNMB1, CFAP54, NEGR1, EVI5, UVRAG, FIGLA, ECT2L, PCDH15, RP11-480I12.9, AC144838.2, RP11-12A20.7, NPY4R2, DEPDC1B, FAM153CP, SLC14A2, RP11-402K9.1, RP11-290L7.3, ATP5MFP3, SLC25A53, OR2S2, GLDCP1

Transcription factor: CHAMP1 (chromosome alignment maintaining phosphoprotein 1)
